GO term: all-trans-decaprenyl-diphosphate synthase activity
Species: Canis lupus familiaris
Database: Gene Ontology annotations
Description: Catalysis of the reaction: 7 isopentenyl diphosphate + (2E,6E)-farnesyl diphosphate = all-trans-decaprenyl diphosphate + 7 diphosphate.
Identifier: GO:0097269
Synonyms: (2E,6E)-farnesyl-diphosphate:isopentenyl-diphosphate farnesyltranstransferase activity; 2-trans,6-trans-farnesyl diphosphate activity
Parent terms: is a prenyl diphosphate synthase activity
Aspect: molecular function
Evidence codes: IEA electronic annotation

Genes annotated directly (1):
- PDSS1 (decaprenyl diphosphate synthase subunit 1): contributes to, IEA | enables, IEA
